impaired myofibroblast differentiation
Mus musculus, Mouse Genome Informatics, Mammalian Phenotype annotations of single-gene genotypes

reduced ability or inability to produce myofibroblasts, cells that have characteristics of both a fibroblast cell and a smooth muscle cell and are reportedly capable of secreting IL-1beta, IL-6, and TNF-alpha

Identifier: MP:0012197
Synonyms: impaired MFB differentiation
Parent terms: is a abnormal myofibroblast differentiation

Genes whose perturbation gives this phenotype (1):
- Nbeal2 (neurobeachin-like 2): Nbeal2<tm1Lex>/Nbeal2<tm1Lex> PMID:23863626
